JAK2 (Janus kinase 2)
Homo sapiens, KEA3, PIPs library

Content: binding partners predicted by PIPs

Interacting proteins (376):
C9, EPHA4, TYRO3, PPP1R14A, SPTA1, DAPP1, LCP1, MYB, CASP8, SMC4, ITGA2B, NCF1, PLXND1, GRB14, NFKBIA, TGFBR1, FGR, EP300, NCK1, PAPOLA, RACK1, MAP4K1, CDK1, TXK, CTDP1,
PARVA, FCGR2A, PSMA6, CALM2, CTPS1, CASP3, BUB1, SNX15, PDGFRA, RELA, PTK2, RASGRF2, CBLC, SOCS2, CNN3, RNF31, TUBA1B, INSR, SH3BP2, HLA-A, SLAMF1, CAMK2D, BTK, KDR, IQGAP2,
PRKX, CASP7, CXCR2, NMI, PTPN11, TOM1L1, CD79B, HNRNPK, CBL, CNTN1, HCK, VCPIP1, RPS6KA5, SOCS1, TEK, THY1, GRB7, FCER1G, NCAM1, YWHAB, GRIN2A, MCM3, CHGB, CCR5, SH2B3,
MGMT, GABRB1, PASK, IL1B, CD247, WAS, EPHA8, SNX2, LILRB1, ZNF217, VAV3, FADD, ERBB2, SRA1, GRAP, RAPH1, GRB10, JUN, ITGB3, CTLA4, CXCR4, PIK3CG, NKX2-5, GTF2B, CD4,
HGS, DUSP3, ITGB4, CRKL, TNN, FASLG, PSMA7, FLT3, CD2AP, IREB2, STK11, AQP2, STAT6, TNNC1, BCR, PSMA4, PPP1R8, ADRB2, JAK1, FOS, IGHE, SYK, TRPV4, ARHGAP12, KIT,
NMT1, USP10, PRKD1, SLA, LHCGR, CEACAM1, PPP1R12A, SLC4A1, CD36, PLCG2, PRKAA1, TXN, ANKK1, FABP4, GAB1, IL6ST, STAT3, GRIA3, CBLB, IGF1R, IRF2, MTHFD1, CD44, PRKCQ, BLNK,
SLA2, NUP98, MAP2K1, USP8, PIK3R2, AGTR1, DOK3, LCK, PTPRJ, BFAR, IL2RG, DOK1, PRKCZ, CD5, TNKS2, CEBPA, PRLR, STAG2, SHB, EGFR, CDK5, PITPNM1, CNTN2, MUSK, IGFBP5,
CRK, KLK3, PTPN6, NEDD4, POU2F1, SASH1, FCGR2B, LHB, GIT2, TRADD, CTNNB1, NEDD9, HNRNPM, PTPRF, PLK1, VCAM1, EVL, SF3A1, VEGFD, PLAUR, PIK3CB, POLR2A, BMX, CNN1, EIF2AK2,
RARS1, UBAP2L, DUSP16, HSF1, IRF1, RIN3, NCK2, KIR2DL3, MAG, DOK4, CSF2RB, LYN, PTK6, FGFR3, SKAP2, MAP2K2, MCF2, IGHA2, MOS, CTNND2, PRKCI, STIP1, DYRK3, PECAM1, SNCA,
KHDRBS1, STAP1, RPS6KB1, IRS2, GRIN2B, SOCS3, BMP7, RAF1, MYO3A, UNG, SHC1, VAV1, GGCX, ATP2A2, CHUK, H2AX, COPA, CAV1, CHP1, PLK4, WEE1, PIP4K2A, TEC, CEBPB, HLA-F,
RASA4, ETS1, CREBBP, PDGFRB, PTPN2, IGFBP7, BRCA2, LAT, AKT1, ST14, SOS1, SHC3, RRAS, FOXM1, MDGA1, HCLS1, NUP153, USP47, ITK, SH2D1A, PRKCE, NEK9, TUBA3D, SYNGAP1, IL2RB,
ZCCHC3, NRAS, CAPN12, SH3BP5, CSH2, UBTF, PHB2, LCP2, FLT4, CLEC3B, ARHGAP32, MS4A1, GHR, LATS2, HLA-DMB, INSL3, S100A11, AKR7A2, GNA12, STAM2, CD22, RASA1, ACP1, MAPK1, HPCAL1,
CRIP2, FLT1, EPS15, IFNGR1, SRC, EPOR, PTPRC, PLD2, PPP2CA, TNFRSF1A, FSHR, YES1, WASL, TYK2, ABL2, STAT5B, JUP, APP, TGFB1, ZYX, MAP2K6, PHC2, ASB6, DHX16, MAP3K9,
PTPRE, PDE8B, STAT5A, PTK2B, IRS1, MTMR1, BCAR1, VDR, ERBB3, NRBP1, ZAP70, ABCF1, OPTC, PLCB1, CSF3R, PTPN12, MATK, ARHGEF1, PTPN1, RPS6KA1, STAT1, GRB2, CSF1R, MAPK3, TUBA4A,
ETS2, PTPRS, DPF2, TERF2IP, EIF4G1, MAPK7, FRK, ERBB4, CD79A, STAT2, BRCA1, FGFR4, FYN, EPHB3, CSK, PRKACA, ROBO1, ADAM15, FRS2, ESRRA, SH2D4A, PRKCA, NR3C1, CDC7, BCAN,
CD200R1
